Set: H3K4me3_fibroblast of pedal digit skin_hg19_2
Species: Homo sapiens
Database: Harmonizome dataset ENCODE Histone Modification Site Profiles
Set type: histone modification site profile
Association: gene-histone modification site profile associations by modification of histone near gene in cell line
Measurement: histone DNA-binding by ChIP-seq

Genes (2162):
CBR4, ANXA5, CD47, ANO4, BHLHA15, C1orf220, ARSK, BRINP1, ADIRF, BCAP29, CCDC57, ATP11B, ATP1A3, ANGPT2, CATSPERE, CAMKK2, AIFM3, CDKN2AIP, AMZ2P1, ARF1, ASB8, ATXN7L2, C11orf65, FSAF1, CDK15,
CEP290, CAMSAP1, CCDC71, RBIS, ARMC5, ANKRD50, TMEM250, CDC73, AKR1B10, BID, AP2A2, ANAPC10, CEP85L, CFAP97D1, C12orf57, BEAN1, CBY1, CCDC13, ARAP1, BTBD2, PHAF1, ARFGAP3, CCDC59, AGMAT, CDC25B,
BTBD10, CCDC66, RTRAF, BTBD19, C22orf23, CDR2L, AP2B1, ADPRS, KYAT1, GET3, ANKMY1, ATXN10, ALG11, ARHGDIA, CD109, ARHGEF3, AIMP1, ALS2, ATP7A, BZW1, MYG1, ADAMTS14, CCT6A2P, CEND1, C22orf46P,
ALG13, ADAM22, ARL6IP6, FIMP1, BLVRA, AK4, BCL9L, B3GAT3, ASF1B, AKT1S1, B3GNT8, CCDC163, ARSG, C4orf33, APLF, ANKRD53, CDC26, CACNA1S, B3GLCT, CCDC74A, ADK, ALG8, C14orf119, CEP95, CCDC43,
CACYBP, ABLIM2, ABCA17P, ATF3, CDH18, ANKRD34A, ANXA2, ARG2, CARF, ACIN1, CACFD1, CCDC181, CDC20, ARHGEF12, ABL2, INAVA, ALKBH1, ADAMTS3, ABLIM3, BSCL2, BLOC1S1, MIX23, ALG3, AGPAT4, ATP5MG,
ADGRF3, C8orf48, FAAP24, ARFIP1, CENPQ, C17orf100, BOD1L1, CCNA1, CASZ1, AGAP1, ATG16L1, AUH, BMERB1, ATP13A2, CD274, ANXA1, BRD9, ANKAR, BMP8A, ATG4C, CACNG6, BKGD, RTL10, CDT1, C12orf56,
ANGEL1, CERCAM, AK2, ATP1B2, AFG3L2, ARHGAP11A, ZNG1C, AGRP, CEP192, CD72, FAM241A, ATAD2, ADAM11, C1QTNF2, CDK1, BBS7, CCL2, ATG4D, B3GALT4, ARID2, BCAS3, BCL6, ARHGAP5-AS1, BBOF1, BAALC,
AKAP10, CDC42SE1, ANTXR2, AHCTF1, ARHGEF26, ACP2, CAMK2N1, ARCN1, C5orf63, CAPS2, CDKL3, ABHD6, ABI1, BHLHA9, CDON, ODAD2, B3GAT2, BRWD3, ACTRT3, JHY, ATL2, ABHD1, LINC02875, BRWD1-AS1, CCNYL1,
CCDC40, C1R, CALCOCO1, C1QTNF4, CEP131, C1orf115, CFAP206, BIN3, CCDC175, AHNAK, CAMK2D, ASB6, CEP57L1, C1orf56, BACE1, AADAT, POPDC1, ADCY3, ACY3, ACAA2, BNIP3, CAV1, CFAP95, ARID3A, CCDC157,
ABHD14A, ANKRD13D, CEP57, ALG10B, ATG4B, CFAP77, RAB5IF, BET1, AHI1, CEP44, CDCA4, AGAP11, CCDC87, ABCE1, ATPAF1, ANKIB1, BLOC1S4, ATP6V0E1, ACER2, ARTN, APOOL, APOL6, AP3M1, CCDC15, AMPD2,
ARHGAP6, ALPK1, CAMK1G, C2CD4A, BRIP1, MACIR, ARPC5L, ANKMY2, CCDC85A, CD55, CCDC140, CDK2AP1, APPBP2, CDK2, ATP8A1, SNHG28, BMPR1A, BUD13, CCAR2, QTGAL, ANXA11, BTN2A3P, BCL2L11, ABTB3, ANPEP,
ATP10D, AP1AR, C2CD5, BMPR2, APOBEC3G, BATF2, BHLHE41, ARL4D, BLOC1S2, BMP6, ACTC1, ABCA11P, CEMIP, ADAP2, AGL, CDKN1B, ABTB2, ABCA3, ANKRD33, CARD10, ALG12, ASXL3, ATRN, LIAT1, CDK5,
AIFM1, CACNB3, AASDHPPT, CENPO, ADGRG6, BAG1, ALX4, AKAP13, AHCYL1, ADGRE5, ALYREF, CCDC78, CALR3, C1QTNF1, ANO10, C4orf46, ACP6, ANKRD36B, CARD19, APLP2, BRCC3, AIG1, BARHL2, ACTA2, C2orf15,
TMEM266, BCL6B, CDC14B, C19orf44, BAX, C8orf82, ALKBH6, BET1L, ABCF3, ANKRD9, CCND3, ANKRD13C, BAZ2A, QNG1, C17orf58, HDHD5-AS1, ACVR1B, CD1D, CCDC18, CDC42SE2, AGFG2, ATP5F1C, ABCD2, C3orf18, BCAS2,
ABCA1, CDKL5, C22orf39, C1QL1, CAMK4, ALAD, C1RL, ASTE1, ASB16-AS1, BCL2L2, BTG4, ARHGAP18, ARMH4, GRK3, ANAPC16, CCNH, BCO1, AMOTL2, B4GALT4, ASPM, BRIX1, AP5M1, CCDC71L, BARX2, CIROZ,
CATSPERT, ACSL6, CASC2, AFF4, CATSPERG, ARSD, BCL2L13, BOC, TSLIG2, CCNG2, BRF2, ASPHD1, ANKFY1, CDK18, CABIN1, ATP5MF, APBB1, ADCY9, C8orf44, C11orf58, AP4B1, AP2A1, C19orf53, B4GALT2, BRME1,
ACTR6, ARF4, CELF6, ALG6, ANKRD18A, CAST, CENPU, ABCC1, CFAP410, C21orf91-OT1, BMP2, CEP97, BMF, CBLB, CEP104, ZFTA, ARL8A, C18orf32, AFAP1, CAT, DORIP1, ADGRD2, AMPH, B4GALT3, BEGAIN,
C8orf33, ASNS, ASH1L, ARPC4, CFAP299, ACTR2, SHLD1, BLOC1S3, AGRN, AJUBA, CDK17, AURKA, ATP2A3, AMN1, CCDC77, ANGPTL2, ACTL10, ARMC3, ANKRD20A5P, AXIN1, BRPF1, AREG, ARHGAP40, CDKN1A, ASAH2B,
BEX5, ARID5A, ATN1, ABHD10, BRI3BP, CASP2, BORCS7-ASMT, BCAR1, C11orf91, ATL1, CCNB1IP1, CAND1, C1orf74, CACNA2D3, AGO2, AOX1, ARPC3, ALDH1A2, CDK5RAP2, B3GNT5, HPF1, AGTR1, CCDC85C, NDUFAF8, CDAN1,
CALY, C6orf132, ARMH3, ANO2, BECN1, CAMK2N2, BIVM, CASP6, CCDC38, ARK2N, BMP2K, ATP6V0D1, MOSMO, CAP1, AGBL4, BLVRB, C1orf94, BFSP1, CIMIP5, C16orf46, CCDC62, RIOX1, CEMP1, BAMBI, BORA,
ABLIM1, ARHGAP42, ZNF22-AS1, ATOH8, ATG5, ADAM10, C19orf48P, AGBL5, CDA, ABCD4, C15orf40, BEST1, CFAP119, APH1A, CEP162, CEPT1, BCCIP, CAPRIN2, SPINDOC, B3GNT7, AHNAK2, APPL2, ACBD6, CADM4, AFF1,
CBX2, ADAM9, CARS2, CDK2AP2, CDH6, RUSF1, AGT, AP1M1, AK3, AHCYL2, C1orf174, CCDC169, ACTR3, BCL11B, CABLES1, BOK-AS1, AKIRIN1, ARPC2, CCDC174, BMS1P4, ARFGEF3, ADAM33, CCDC180, ARMC8, C11ORF48,
ABHD14B, VPS50, CC2D2B, ACBD5, CCS, CCDC142, CABCOCO1, ARPC4-TTLL3, AKAP1, CCT7, AGA, C1orf54, ABCA7, ADH5, ARHGAP44, ATMIN, FAM241B, CFAP298, CCSER2, ANKRD28, ADGRL2, ABHD18, CALR, ADRA2B, AIF1L,
ARFGEF1, ADAMTS1, ACOT8, CASP8AP2, ARL5A, ADAM17, CAB39L, AGPAT3, C19orf47, CIMIP2C, ATF7, CCDC122, BNC1, ARMC2, AFG3L1P, CCNDBP1, APOA1, APOL1, ADRA2C, AARSD1, CCDC88C, CAMTA1, CDKL1, CDO1, AGPS,
ALS2CL, CCDC28B, CEP295, BDP1, BMP3, APOC1, CFAP65, ATOX1, ALX1, BAK1, ATG4A, CAPN10, CCDC61, C11orf71, CDPF1, ANAPC13, CDKN2A-AS1, ODR4, AREL1, ATF1, AVL9, ALG1, C21orf58, CACNA1A, ADORA2B,
B4GALNT1, CCDC86, C3orf62, CCT5, C3orf52, ASS1, ASL, CCDC146, ATP5F1E, BTN3A1, CADM1, AVPI1, C11orf68, ATP5MC2, BCAR3, ALCAM, CDRT15P3, ASCC1, CDKN2D, ACSL3, ATP8A2, BTN1A1, HIKESHI, ANGPTL4, ALDH3B1,
AMIGO3, AASDH, CCDC74B, CENPW, KICS2, CDC42BPB, ARHGEF5, ARHGAP17, ACVRL1, ATXN7L3, CCDC106, CEP89, ADHFE1, CDC23, ALDH1L1, ADSL, ATP6V1F, CDK12, BCL7C, ANAPC4, AHSA2P, CDC42BPA, ADORA1, ATP2A2, BTG1,
CAPRIN1, MAPDA, BRK1, CCDC144CP, CZIB, ANKRD26P3, BTBD7, ARPC5, CANT1, AMMECR1L, ALDH3A2, ARHGAP29, ARL14EP, IFTAP, ANKRA2, CDV3, CAGE1, ADARB1, ACVR2B, ANG, BDKRB1, TRIR, ATAD3B, CDCA5, ADORA2A-AS1,
ARFRP1, BTN3A2, CACNA1C, CCDC159, AUP1, C17orf75, APP, CD302, PALM2AKAP2, ANKDD1A, ARIH1, BIN1, ATAD5, ASGR1, ARID3B, ABHD8, CCNL1, COQ8A, CHCT1, ADAM15, C2CD4C, ADAMTS15, ARRDC3, BRSK1, ANKS1B,
MCUB, POPDC1-AS1, C18ORF21, ACLY, C1QL4, APLN, CCDC184, SPMIP4, ADAMTSL1, ADGRB2, B9D1, ACAD11, C2orf69, AMD1, FAAP100, BARHL1, ARHGAP19-SLIT1, RIMOC1, NKAPD1, APOE, COQ8B, CAMK1, ABHD17C, C10orf95, AIP,
ACYP2, CDK11A, ACO2, ABCC3, ANAPC2, C1orf198, B4GALT5, CCNJ, CCDC138, AQP11, BRWD1, ARID1A, AK8, CEP170B, ADGRB3, BAG3, ADCK1, BTC, ABT1, AP5S1, ANOS1, GRK2, CA14, BMS1, C5orf34,
LINC02860, AK7, C11orf24, APOC1P1, LY6S-AS1, BCKDK, AVP, CACNB2, C11orf96, C1D, AIFM2, B4GALNT3, ACKR4, ALKBH2, ASB13, CCNB1, C20orf144, BRD1, CCDC85B, ARHGAP21, ALDH9A1, VSIR, CA5BP1, CELSR3, GPRASP3,
AARD, ATXN3, CCT6B, C7orf25, KYAT3, ABHD11, ADAMTS7, ALG10, AAK1, BABAM1, CAPZA1, CENPV, ANTXR1, C1QTNF6, ATP12A, AFAP1L2, ADAMTS2, ATP5PD, CD58, ATG2B, ARRDC4, AKR7A3, BTN2A1, CYREN, APRT,
NAXD, CCNG1, CALHM2, UQCC6, CCZ1B, ACADSB, ADRB2, SPOUT1, CCNB2, CDC37L1, BLCAP, GATD3, CDC42EP3, AR, CCDC167, BCL9, CALB2, CAND2, CCDC34, C8orf76, ACP1, AHCY, C12orf43, BRAF, ACHE,
BCL3, C1orf52, B4GALT1, ASTN2, ANKHD1, ADAT2, ATP5F1A, AK1, CPLANE1, AP3D1, MIR1915HG, ARPIN-AP3S2, BEX2, ATG101, ARHGEF10, CBLL1, CD82, CDC42EP2, BPGM, ARRDC1-AS1, PGCKA1, ATF5, APPL1, MTRFR, CDC5L,
CCSER1, ACADL, ATL3, ADAMTS8, ADCK2, ATP5MC3, ACOX1, ADO, ABHD3, CAPN2, ANKRD10, BICD2, AKAP11, ANKRD30BL, CACHD1, ATP6V0CP3, CATSPER2P1, ADCY1, VMA22, ATP6V1G1, GOLM2, SPACA9, EPCIP-AS1, RMP64, BLOC1S5,
AP5Z1, ANKS3, C1orf122, CELF4, AP1B1, CEBPB, ACADVL, ALG5, ASB9, ABCC5, CEP152, BIRC5, CENPI, CADM2, ABTB1, AKAP5, ASAP3, ARL4A, CA8, CDK11B, ALDH2, ARMCX1, ATP8B1, MIR646HG, ALDH16A1,
CAAP1, ASF1A, C1GALT1C1, CEP70, BDNF, C6orf52, BUB3, ACY1, ABCC6P1, C6orf120, ADGRV1, CCDC136, ADAMTS10, CAB39, ATE1, ANKLE1, ALG2, C16orf95, CEP76, ADAM23, CCDC7, ATP5MJ, ARL10, AGO4, CCDC47,
ACOT2, ARNT2, BTN3A3, ARHGEF11, CCDC148, BLZF1, ATP8B2, PRMT2IP, BBS10, ASRGL1, CAMK2G, NICOL1, BGN, ANKRD37, TMEM267, BLOC1S1-RDH5, ARHGEF37, ANAPC1, AGPAT1, CEP68, SMIM29, BSN, ARMCX5, CBS, B3GALT6,
RMC1, ATAD3A, ADAMTSL4, ARMC1, ARL8B, C1orf159, C9orf40, AKAP12, ACCS, CCDC24, BAIAP2L1, DNAAF9, KCNJ5-AS1, CCDC93, CDCP1, ATF6B, ARL1, CD2AP, ACSL4, CERK, BMP4, APOD, AKT1, BCS1L, ANKRD46,
B3GALT5-AS1, ARRB1, BBS1, CDH13, CCDC185, CD44, C1orf50, BEST4, C1GALT1, CCDC51, BTF3L4, BARD1, LTAP1, ANKRD31, ATG9A, CABLES2, ARFGAP2, ZNG1A, ARHGAP33, CCNF, CCNJL, ATP1A1, ARF6, CARM1, ANKRD42,
C2CD4D, ANKRD52, CADPS, CDS2, CACNA2D1, ACTB, VPS35L, CFAP100, BBS12, ACSF3, CENPA, ARPP19, ADGRA2, C8orf58, ANKRD45, CCNI2, BLM, ABI3BP, B4GALNT4, SPRING1, ADCK5, CCDC117, ADAM19, ATP5IF1, AGO3,
BUB1, ASB5, CD248, ABCG4, CDH3, ACBD7, ARL13B, AGGF1, CAPNS1, ARGLU1, BPHL, CBR1, ARL5C, ARMCX2, ARC, CDKN2C, CASD1, APOLD1, ABI2, WDCP, ARHGAP22, ATP6AP2, CA11, BTBD6, BORCS6,
ACTL6A, BOP1, CDK5RAP3, HAPSTR1, ADAMTS4, CBX6, APOBEC3D, CELF1, AP3S1, ABHD5, ANAPC15, BTN2A2, CDYL2, CAPZB, CEP72, CDK10, CCT4, ANKRD19P, APBB3, ADISSP, ATR, AKR1E2, CCT8, ATF2, ANK3,
ABHD4, C17orf107, ACVR1C, FMC1, ATXN1L, ANKRD29, ACE, CCDC9B, CEP350, ARHGEF1, APEX2, CCDC32, CCZ1, CCNE1, ACOT9, BFAR, ARHGEF9, BMPER, ADGRL4, CCDC177, CA12, CEP19, AP2S1, ANKRD65, ARAF,
BMAL2, BUD31, CFAP300, ATXN7L1, CCDC83, CCDC82, ARID4B, AKR1B1, BOK, ARNT, SLF1, ALKBH7, LINC03042, CENPS-CORT, AKAP9, BCO2, CCDC124, ACBD3, BDH2, BDKRB2, ATG13, C1RL-AS1, ALDH4A1, BST1, ATP5ME,
AP1S3, CDH2, CENPS, AATF, CCSAP, CALM3, CFAP276, AFF2, ARHGAP20, ATF4, ATP6V1H, C6orf89, ANKRD34B, AGTPBP1, ATRX, AKAP8, ARHGDIG, C19orf12, DIPK2A, ADI1, ANKRD33B, CECR7, CLMB, BNIP1, SAMTOR,
CCDC39, ZNG1E, ACTN1, CCDC144BP, ACSS3, CACNA1G, NCBP3, BRAT1, CBFB, C12orf42, ASAP1, CASP4, CARHSP1, ANP32A, ADAMTS6, CBX5, ACOT7, CCM2, ARL5B, CEP112, ANKRD40, ALDH6A1, ARHGAP24, CENPE, ATF6,
AGBL2, ARIH2OS, ARL4C, CBLN3, AK9, MAIP1, ARHGAP23, ARL6IP4, CD276, CAHM, ACO1, CDIN1, CCDC160, ACAD8, AURKAIP1, BTD, ATXN7L3B, ARMCX3, BCAT2, ANKRD27, C3orf38, AGFG1, ANXA6, B4GALNT2, C8G,
CD164, ACSL1, ATP9B, ACTG1, ALKBH3, BRF1, BTG3, CCDC121, AKT2, C8orf44-SGK3, B3GNT1, C14orf39, ANP32B, B3GALNT1, BBS9, CDHR2, BTRC, CCP110, ABCB9, APOBEC3B, CCKBR, AP4S1, CASP10, ACTR3B, AKTIP,
CFAP418, CARINH, ALOXE3, ASAP2, CCDC25, ACOX3, BACC1, CCAR1, BAIAP2, CLBA1, ALDH1B1, LINC01621, BBLN, CEP78, BRINP2, ASCL2, EPOP, FERRY3, AP3B1, ATRAID, CDC14A, CAPN1, ARPC1B, HOATZ, CCDC22,
CEP63, CAPG, ATP6V1B2, CALD1, CEBPG, CDIPT, ANKS6, AP3S2, C9orf163, BCR, AAAS, ATP1B1, CDC16, ARL3, CCR10, AKR7A2, BICD1, ATXN1, WASHC3, ATP7B, ARHGEF10L, BAD, ADM2, CEBPZ, C5orf52,
CENPT, AANAT, ARHGAP1, ANKRD35, ATP6V1A, ATOH7, ACOT12, AZIN2, AZIN1, CD40, ARFGEF2, C9orf43, CD160, ARPIN, CDKN1C, CADPS2, ABCB8, S1PR3, ANXA4, PIERCE1, TRAPPC14, ALAS1, BIRC3, ACTN3, CAMSAP2,
CD200, BAZ1B, CAMK2B, CFAP20DC, APCDD1, ASPSCR1, AAR2, ABRACL, ADGRL1, C10orf67, AARS2, CD2BP2, AMFR, ASB7, ANKS1A, CASC15, AP1G2, AGAP3, CEP85, CFAP184, CDC37, CDC42BPG, CPAP, CACNB1, CCDC8,
CDK13, AFAP1L1, EMSY, C20orf96, NOPCHAP1, AQP3, CCDC12, ALG9, AMER1, ARMC10, ANXA3, ABL1, CDK5R2, ABCC4, BCL10, GPAT4, BTAF1, CA2, ARHGAP12, C9orf50, BCL11A, CALM1, CD46, CEP55, CDCA7,
ANKRD16, CENPC, CCDC6, CC2D1A, CENPK, ATAD1, CALCB, AP1G1, BANF1, VXN, ASXL2, ARIH2, ADD1, ERG28, ASB1, ARL15, AAMP, ANP32E, ANGPT1, CCDC186, APIP, APMAP, AP4E1, AUTS2, ADAMTS12,
TMEM132E-DT, DCPH1, CACNB4, CFAP161, ABCG2, ANLN, APOBEC3F, ANKRD36, BACH2, FAM174C, BTBD9, CDADC1, ADIPOR1, APCDD1L, ODAD3, ARID4A, CASP3, AVEN, C1orf21, ALDH5A1, ABCB10, ANKRD11, ALMS1, ANGEL2, ATXN2L,
BRCA2, C16orf86, ADPRH, DNAAF19, CD99L2, CDKN2B-AS1, ATP6V1D, ARL2, B2M, BSN-DT, CEP120, DEMA1, ADCY6, C10orf88, CCT2, APOBEC3C, ATP6V0C, ADCY4, CD14, ANO1, ANKZF1, CCPG1, APOL2, AASS, CCNE2,
DNAI7, BAALC-AS2, CCDC169-SOHLH2, CDC34, ALDH1L2, CA5B, CDK8, CCND2, SLIRP-OT1, AGBL3, CACTIN-AS1, ANKH, BCLAF1, C18orf54, BIK, BRI3, CAV2, CD151, ALPL, BMPR1B, CDH11, C1orf216, API5, C3orf70, SELENOH,
ARHGAP19, AMZ2, RNF32-DT, STMP1, CAMKMT, ARHGEF25, CENPBD1P, CCNT1, CASKIN2, AIRIM, CFAP68, CA7, BCL2, CCT6A3P, ATP5PO, CCNT2, REX1BD, BBX, COA8, CENPB, AAMDC, CIMIP6, BDNF-AS, C3orf80, CCDC69,
ATP6V0A1, SNHG32, BAG2, BEND6, CACTIN, B4GALT7, FBXW10B, LINC02872, AXIN2, CA13, ADGB, BBS5, ASB3, ATP6V1C2, ANKLE2, APBB2, BCL2L1, CDCA3, ARHGAP11B, ACAP3, CD63, ANKRD12, ANXA2R, AMPD3, ARID3C,
ADRA2A, ATRNL1, CCDC63, BAZ2B, BRD7, CENPL, LINC02897, KNL1, AKR1B15, C6orf62, CDC45, APBB1IP, ILRUN, ATP5F1D, BICC1, ADA, ADPGK, C2orf68, INTS15, AK5, ADIPOR2, ANKRD13B, ARMCX5-GPRASP2, ARPC1A, BSDC1,
ANKRD6, AJM1, ARL16, ADRA1B, CDC25A, BMAL1, ARHGEF17, ACAP2, CCNL2, AEBP1, ACTR8, CEBPA, CCBE1, CBX3P2, XTBD1, AMOT, BBC3, LINC02693, CDCA2, ADRB1, CCDC92, APOM, CEP126, ARHGAP5, CDHR1,
COXFA4L3, ANKRD30B, BCL7A, AMOTL1, ANKRD36BP2, AVPR1B, A4GALT, DEUP1, ATM, ARMCX4, AS3MT, ACD, ABHD14A-ACY1, ASNSD1, GPAT3, C19orf25, ADAMTS9, CARD6, ASCL1, BMP8B, AGPAT5, CDNF, CDK20, CDC20B, ANKRD44,
CBX7, CENPN, CCDC102A, CEBPD, IRX2-DT, ATP5PB, CACNA1D, ACTN4, POLR1G, ADAR, CRYBG1, CCDC81, CARS1, ATP6AP1, APLP1, ATP8B3, BUB1B, AHR, ASPN, B3GALT2, ARHGAP26, ARFIP2, ARF5, CDK5RAP1, ATG2A,
CDC25C, PEAK3, ATP13A1, CCDC137, SHFL, CDK19, ADAP1, TMEM121B, CDK9, ANO8, ANAPC11, ARHGEF16, ADAT3, ACBD4, BANK1, AMIGO2, ADGRE2, AMER2, CARD9, ACVR1, CCT3, AIMP2, AMDHD1, BBIP1, ATP11A,
ATG16L2, ARHGEF2, CAMK1D, C9orf72, TOP6BL, CDC6, MEIOC, ACAD10, YJU2B, ABHD17B, ADAM32, BCL2L10, ATAD2B, CDK5R1, BPTF, ADAMTSL5, ABCB6, C6orf141, AGO1, CDK4, CFAP263, CEP250, AMN, C1orf53, ARMC7,
C12orf60, ACAT2, C2CD2L, ADAMTS16, PRXL2C, CCDC127, B4GALT6, CCDC171, BCAT1, CENATAC, C14orf132, B3GNT2, ADNP, ACVR2A, CBR3, BOLA1, CCDC88A, BHMT2, ANO3, ASH2L, BCDIN3D, DMAC2, ARHGEF18, BCL7B, ACADM,
CDS1, ACACA, ARMC6, ABAT, ALKBH4, APBA3, ADAT1, ATP6V0E2, CENPM, CALCRL, CD320, AKIP1, ACTN2, AVPR2, IHO1, CACNG4, CDR2, CERKL, CENPH, FNDC11, ADAMTS17, ALG14, ASPHD2, AP4M1, ANKRD17,
ALDH1A3, CASC3, BCOR, ABCA2, AFTPH, BICDL1, ABCB4, ACSM3, C4orf36, CASP9, ARL6IP5, CASP7, CHLSN, BEND5, BCAS4, BTBD1, YJU2, ABCD1, SGF29, BEX4, CD9, ANKRD39, BMS1P1, C5orf24, ARMC9,
CBARP, ARHGEF40, CDK7, CDCA8, ATP6V0A2, ATP2A1, CASP8, AHSP, C9orf85, DEPP1, LINC02908, ANKHD1-EIF4EBP3, BIRC2, B3GNT4, CDC42EP5, C1S, ATP1B3, ODAD1, ATP6V1E1, CSTPP1, AP3B2, BRMS1, BTBD3, CCDC134, PCOTH,
ARRDC2, C15orf61, ADPRHL1, ALDH7A1, AGTRAP, ASTN1, CCDC50, C7orf57, CAP2, CARNMT1, BTG2, CAPN15, ASB16, BCL2L12, AKT3, ARMH1, AEBP2, AP1S1, SVBP, ATXN7, ACER3, ACSS2, ACSF2, ARHGEF39, ANKRD13A,
C9orf78, BATF3, CBFA2T2, CALCOCO2, ARL2BP, BACE2, BCAM, C12orf75, TMEM268, CAPN7, APEH, CDK16, ARHGEF7, CELSR1, CBX1, CATSPERD, BASP1, ARID1B, CD59, APAF1, CBX4, ARHGAP10, CEP83, CAMKK1, ACOT13,
AIDA, AZI2, ADSS1, BLMH, ACYP1, AACS, RLIG1, CDH4, AGK, BANP, DMAC2L, TEDC1, CDKN2A, BHLHE22, BNIP3L, C11orf87, APBA1, CD68, CC2D1B, ARID5B, ASCC3, CDK6, CCDC97, BBS2, ATF7IP,
CD38, C5orf22, BMI1, LINC02913, AARS1, ZNG1B, APEX1, BLOC1S5-TXNDC5, ALDH18A1, BBS4, ARL6, CAPN5, AP2M1, CAMTA2, CDC42, ATP6V1C1, CD81, AXDND1, ART5, AAGAB, ASAH1, CDC7, ADRA1D, ATIC, ANKRD24,
AUNIP, AFMID, CCDC80, CEP164, ARHGEF28, CFAP73, PGGHG, YWHAH-AS1, CABYR, BAP1, STUM, ADCY5, ACAT1, ARSA, ACAD9, AKR1A1, CDKN3, ACTMAP, AP3M2, CCDC152, CDKN2B, DOCK8-AS1, ACTR5, C21orf91, BTBD8,
ALDOC, BNC2, ASPH, CD83, BNIP2, BAG4, BRPF3, ACOT4, CCDC90B, CFAP90, CCNK, BAZ1A, AKAP8L, MISO1, INTS13, ANKRD63, ATP5MF-PTCD1, AKIRIN2, CDKL2, ASIC1, CCDC89, ARL6IP1, ANKRD26, CEP41, ASXL1,
CENPP, CD34, AMACR, CCNI, CCDC14, PAK6-AS1, ATG12, CAD, BHLHE40, CEP135, CASK, ABHD13, ARSB, CARD8, ATP10A, ADSS2, ACAN, AP1S2, CD8A, ABCC10, CAPZA2, AIM2, ARRDC1, MRNIP, ADGRG2,
CCDC110, ATG10, TWNK, ALDOA, ATP6V0B, BCKDHA, CDC123, BSG, ANAPC5, ABCA5, ATP9A, ANKRD18B, BRD8, CDC40, AQR, ARAP2, C2orf76, CBLN1, CDC42EP1, ANKRD18DP, CCRL2, C1QBP, CYBC1, ARV1, CANX,
CDCA7L, AHDC1, CCNO, CCDC112, ADGRA3, CFAP210, C1orf35, CAMLG, ABCB7, AURKB, ACAA1, ARRB2, BROX, BRAP, APH1B, ARSI, ARAP3, ATPAF2, ADD3, ANKEF1, ANAPC7, BCL2L2-PABPN1, AEN, CACUL1, CCDC150,
AQP5, APC, ATXN2, RPP38-DT, BZW2, ANXA7, BTF3, C2CD2, CELSR2, ALOX15P1, ATG7, NAXE, CCDC170, ADAMTS20, BYSL, ANGPTL5, C3orf36, DNAAF8, ARVCF, CBX3, FAM120A2P, NOCT, B9D2, CCDC28A, C6orf118,
ADM, GON7, ADAMTS9-AS2, FAAP20, C2orf42, CCT6A, ATF7IP2, TEDC2, C19orf73, ACADS, ADAMTS19, ARL2-SNX15, B3GALNT2, DRC2, ACTR1B, ADPRM, CBLN2, AMIGO1, INSYN1, BEX1, METTL26, ACTR10, AXL, CDC27, ACTR1A,
ADNP2, ABHD15, APOO, CDKAL1, BRCA1, BPNT1, ATP5MC1, CCNA2, CDC42EP4, BAHCC1, ARF3, ASCC2, APTX, ADAM12, FIRRM, CBL, BOLL, BAG5, MICOS13, MTRES1, CEP15, ARHGAP4, BRMS1L, ALK, ANO6,
ABHD2, CDH24, CCDC102B, CCDC42, HDIP1, PEX39, CARNS1, DGLUCY, ANKRD49, ATP6V1G2, ABHD12, ARFGAP1, CA4, ALKBH5, ARHGAP31, AKAP7, BABAM2, ARSJ, HROB, ATP5PF, BCKDHB, ABCC6P2, CALU, CDIP1, ABCD3,
BIRC6, TLE5, BOD1, AKR1C1, CCDC107, ATP5F1B, C5orf15, C1QL3, ARL9, BCAP31, CCDC126, TRMO, ANKRD54, ABHD17A, BOLA3, B3GNT9, CC2D2A, ANK2, C8orf34, BORCS7, BRD3, CEP170, ALKBH8, ADAMTS5, BOLA3-DT,
ATP1A1-AS1, MTNAP1, CENPF, CBX8, ATG3, C2CD3, CCDC9, ATP2B2, ADRM1, ARMCX6, ABCF2, BLOC1S6, AVPR1A, PAXX, CALM2, C14orf93, CCNC, AMDHD2, CCDC68, AGPAT2, CDH15, BAHD1, ATRIP, BEND3, CASKIN1,
BMP1, ACSS1, ARHGEF26-AS1, AOPEP, ATG14, ATP2B4, AHSA1, CCND1, TIMM29, APC2, ACOX2, BRSK2
